Plasma cell, Brain
Homo sapiens, CellMarker 2.0

Cell Ontology: CL:0000786
Papers: Unique RNA signature of different lesion types in the brain white matter in progressive multiple sclerosis. Acta neuropathologica communications 2019 (PMID 31023379) | A lymphocyte-microglia-astrocyte axis in chronic active multiple sclerosis. Nature 2021 (PMID 34497421)
Tissue: Brain
Condition: normal

Marker genes (5):
- CD38 (CD38 molecule): experiment (PMID 34497421)
- IGHA: experiment (PMID 34497421)
- IGHG1 (immunoglobulin heavy constant gamma 1 (G1m marker)): experiment (PMID 34497421)
- IGHM (immunoglobulin heavy constant mu): experiment (PMID 34497421)
- SDC1 (syndecan 1): reported as CD138; experiment (PMID 31023379)
